Perniosis
Homo sapiens, Enrichr library Rare Diseases AutoRIF Gene Lists

Set type: genes associated with a disease
Resource: https://amp.pharm.mssm.edu/geneshot/

Genes (33):
BCR, CD5, TREX1, STING1, TRIO, IFIH1, PIGA, COL4A1, SSB, AGA, MAL, ITCH, RNASEH2C, TNN, PALM, COIL, CD4, RNASEH2B, LEP, CD68, ADAR, PSMB8, AFP, CAD, TNF,
IL3RA, SAMHD1, CD14, RNASEH2A, C3, NUMB, RO60, CRP
